GO term: positive regulation of proteolysis
Species: Pseudomonas aeruginosa PAO1
Database: Gene Ontology annotations
Description: Any process that activates or increases the frequency, rate or extent of the hydrolysis of a peptide bond or bonds within a protein.
Identifier: GO:0045862
Synonyms: positive regulation of peptidolysis; up regulation of proteolysis; up-regulation of proteolysis; upregulation of proteolysis
Parent terms: is a regulation of proteolysis; is a positive regulation of protein metabolic process
Regulates: positively regulates proteolysis
Aspect: biological process
Evidence codes: IMP mutant phenotype

Genes annotated directly (6):
- algB (two-component response regulator AlgB): involved in, IMP PMID:23024348
- amgR (osmolarity response regulator): involved in, IMP PMID:19706543
- rhlR (transcriptional regulator RhlR): involved in, IMP PMID:8522523
- PA2523 (two-component response regulator): involved in, IMP PMID:22666466
- ptxR (HTH-type transcriptional regulator PtxR): involved in, IMP PMID:16803594
- ampR (transcriptional regulator AmpR): involved in, IMP PMID:22479525
